Organism: Homo sapiens
Source: Enrichr library Virus-Host PPI P-HIPSTer 2020
Set type: human proteins that interact, or are predicted to interact, with a virus or viral protein
Resource: http://phipster.org/

Genes (102):
ICAM1, MPZL3, YWHAE, CMAS, SMURF1, ATP5F1A, VSTM2B, CD55, FBLN7, IGSF3, CD4, FN1, STAT3, CSMD3, JAML, YWHAG, YWHAH, PLAU, ELAVL1, PAICS, CTLA4, F2, CUL4B, GRB2, C3,
TERF2, EZR, RUVBL2, SMAD3, ITGA4, PFAS, APOH, PSMC6, EGFR, FASLG, CDK2, UBC, ICOS, EP300, HAPLN1, CSMD1, SFN, TAP2, EIF2A, PSMC4, SCN2B, BRCA1, GSK3B, TP53, VCAM1,
CFTR, RUVBL1, SRPK2, CD8A, CUL1, LILRB1, VCP, NPM1, FMNL1, PLCG1, CFH, NMT1, YWHAZ, C4BPA, YWHAQ, SRC, SQSTM1, CBX5, TIMD4, DYNLL2, EVL, KIR3DS1, CSNK2A1, DYNLL1, SELP,
STAT1, SUMO2, TRIM28, TRIB3, YWHAB, TARS1, ARHGEF4, APP, CSMD2, WASF1, CD101, PSMC1, HSPA5, TK1, TTN, LILRB2, CD46, VARS1, CD8B, MEX3C, ATM, B2M, DIAPH1, FBXO11, BAG3,
TERF1, DNAL4

Gene list: Human rhinovirus B17 full_polyprotein 1..2186
